Gene set: MP:0002026 increased leukemia incidence
Species: Mus musculus
Database: Enrichr library MGI Mammalian Phenotype 2017
Set type: genes associated with a phenotype

Genes (27):
Arid4a, Asxl1, Atm, Blnk, Bub1b, Cebpa, Crebbp, Ctsg, Etv6, Fli1, Gpx7, Hmga1, Hr, Ikzf1, Kitl, Kmt2a, Pten, Rad50, Rbm15, Samd9l, Smap1, Soat1, Spi1, Tet2, Tnfrsf13b,
Trp53, Tusc2
